# 1-alpha,25-dihydroxyvitamin D3 23-hydroxylase activity (GO:0062181)

Organism: Homo sapiens
Source: miEAA, GO Annotations indirect mature

microRNAs (16):
hsa-miR-125b-5p, hsa-miR-192-5p, hsa-miR-215-5p, hsa-miR-218-5p, hsa-miR-26b-5p, hsa-miR-27b-3p, hsa-miR-3977, hsa-miR-4643, hsa-miR-4666b, hsa-miR-5008-3p, hsa-miR-636, hsa-miR-654-3p, hsa-miR-6737-3p, hsa-miR-6889-3p, hsa-miR-7157-3p, hsa-miR-8485
